# myoblast proliferation

Organism: Rattus norvegicus
Source: Gene Ontology annotations
Aspect: biological process
Evidence codes: IEA electronic annotation; IEP expression pattern; IMP mutant phenotype; ISO sequence orthology

The multiplication or reproduction of myoblasts, resulting in the expansion of a myoblast cell population. A myoblast is a mononucleate cell type that, by fusion with other myoblasts, gives rise to the myotubes that eventually develop into skeletal muscle fibers.

Genes annotated directly (15):
- Hmgb1 (high mobility group box 1): involved in, IMP PMID:16407300
- Met (MET proto-oncogene, receptor tyrosine kinase): acts upstream of or within, ISO
- Igf1 (insulin-like growth factor 1): involved in, ISO
- Fos (Fos proto-oncogene, AP-1 transcription factor subunit): involved in, IEP PMID:2425941
- Src (SRC proto-oncogene, non-receptor tyrosine kinase): involved in, IEP PMID:2425941
- Fgr (FGR proto-oncogene, Src family tyrosine kinase): involved in, IEP PMID:2425941
- Abl1 (ABL proto-oncogene 1, non-receptor tyrosine kinase): involved in, IEP PMID:2425941
- Atoh8 (atonal bHLH transcription factor 8): involved in, IEA; ISO
- Gpx1 (glutathione peroxidase 1): acts upstream of or within, ISO
- Csf1r (colony stimulating factor 1 receptor): involved in, IEP PMID:2425941
- Kras (KRAS proto-oncogene, GTPase): involved in, IEP PMID:2425941
- Hgf (hepatocyte growth factor): acts upstream of or within, ISO
- Pdgfb (platelet derived growth factor subunit B): involved in, IEP PMID:2425941
- Myc (MYC proto-oncogene, bHLH transcription factor): involved in, IEP PMID:2425941
- Fes (FES proto-oncogene, tyrosine kinase): involved in, IEP PMID:2425941

Identifier: GO:0051450
Parent terms: is a cell population proliferation
